Gene list: endoplasmic reticulum tubular network organization
Species: Homo sapiens
Database: Harmonizome dataset GO Biological Process Annotations
Description: A process that is carried out at the cellular level which results in the assembly, arrangement of constituent parts, or disassembly of the endoplasmic reticulum (ER) tubular network. The ER tubular network is the ER part that comprises the membranes with high curvature in cross-section. (Gene Ontology, GO_0071786)
Link: http://amigo.geneontology.org/amigo/term/GO:0071786
Set type: biological process
Association: gene-biological process associations from curated gene annotations
Measurement: association by literature curation

Genes (9):
- LNPK (lunapark, ER junction formation factor)
- RAB10 (RAB10, member RAS oncogene family)
- RAB18 (RAB18, member RAS oncogene family)
- REEP1 (receptor accessory protein 1)
- REEP2 (receptor accessory protein 2)
- RTN3 (reticulon 3)
- RTN4 (reticulon 4)
- TMEM33 (transmembrane protein 33)
- USE1 (unconventional SNARE in the ER 1)
